Disease: primary ciliary dyskinesia 12
Species: Drosophila melanogaster
Database: Alliance of Genome Resources disease annotations
Description: A primary ciliary dyskinesia that is characterized by reduced exercise tolerance, chronic wet cough, recurrent respiratory infections, bronchiectasis, and nasal symptoms, and has material basis in homozygous mutation in the RSPH9 gene on chromosome 6p21.
Identifier: DOID:0110601
Synonyms: CILD12; primary ciliary dyskinesia 12, without situs inversus; RSPH9-RELATED DISORDER
Parent terms: is a primary ciliary dyskinesia
Evidence codes: IEA electronic annotation

Associated genes (1):
- Rsph9 (Radial spoke head protein 9): implicated via orthology, IEA based on RSPH9 (Hsa)
